# TROVAFLOXACIN

Organism: Homo sapiens
Source: Probes & Drugs

Targets (8):
- GYRA: inhibitor
- GYRB: modulator
- PARC: inhibitor; drug target
- PARE: inhibitor; drug target
- RARB (retinoic acid receptor beta): cellular pActivity 4.64
- SLC6A3 (solute carrier family 6 member 3): cellular pActivity 4.26
- TBXAS1 (thromboxane A synthase 1): cellular pActivity 5.39
- TOP2A (DNA topoisomerase II alpha): inhibitor
